histone H3K9me2/H3K9me3 demethylase activity
Canis lupus familiaris, Gene Ontology annotations

Catalysis of the removal of a methyl group from a tri or a dimethyl-lysine residue at position 9 of the histone H3 protein. This is a dioxygenase reaction that is dependent on Fe(II) and 2-oxoglutarate.

Identifier: GO:0140684
Synonyms: histone H3-tri/dimethyl-lysine-9 demethylase activity
Parent terms: is a 2-oxoglutarate-dependent dioxygenase activity; is a histone H3K9 demethylase activity
Aspect: molecular function
Evidence codes: IEA electronic annotation

Genes annotated directly: enables, IEA (5):
- KDM4B (lysine demethylase 4B)
- KDM4A (lysine demethylase 4A)
- A0A8I3P8X6
- KDM4C (lysine demethylase 4C)
- KDM1A (lysine demethylase 1A)
